Transcription factor: ZNF705G (zinc finger protein 705G)
Species: Homo sapiens
Database: ChEA3 tissue library, skin
Content: genes co-expressed with the factor in samples of this tissue

Co-expressed genes (300):
IGSF22 SPRR1A RP11-46B11.2 SBSN ZNF365 LCE1A CRCT1 HSPB8 NPAS1 RNF39 TRIM40 LCE3D RP11-96C23.12 KRTAP19-7 SSU72L6 TSPY12P SPANXN5 ACP7 GPR143YP AC007274.5 AC114755.3 C15orf62 LMTK3 PRSS8 KPRP
CLDN25 SCNN1B SULT2B1 FGF21 TMEM238L NBPF21P RP11-561N12.5 RP1-172H20.4 UBALD1 PABPC1P8 RP11-310K10.1 SPAG11A RP11-361M10.3 OR13Z1P GP9 AC005626.3 SAGE4P USP17L11 RP11-294C11.7 MMP26 ASB10 IL31 PPP1R10P1 RP11-432M8.5 FEM1AP4
IRF5P1 RP11-14I2.2 CICP8 OR5J1P OR8I1P SIGLECL1 OR4A13P OPN1LW OR13A1 OR5G1P MTND4P2 TNP2 WFDC9 OR8K2P REG3A MEP1AP4 RP11-688D15.2 RP11-1379J22.7 TBATA CTA-369K23.1 TLR9 UBQLN1P1 ENPP7P9 RPS12P10 PROP1
TSPY13P RP11-81A1.8 RP4-630C24.1 HBBP1 IGHV1OR16-1 CTD-2358C21.2 COX6B1P2 RP11-88L20.1 CTC-369M3.1 TSPY1 IGHD3-16 RP11-232A1.2 AC016696.1 CLUHP1 TRPC6P1 KLF2P3 AP005242.1 RP5-1014O16.9 RP5-1014O16.1 TRPC7 REG1A C7orf33 RP11-627K11.5 MOXD2P FOXI2
RP1-13D10.2 RP11-529A4.12 MTCO1P52 AC079325.6 RBMY2XP AC026369.1 MARK2P14 CAPNS1P1 AF146191.8 OPALIN ARAFP1 CELA1 RP11-321E2.6 OR10D5P RP11-8L8.1 FKBP4P8 CLIC3 RP11-131M6.3 RP11-632K21.6 RTP1 OR2T7 SLC25A20P1 OR2A12 RP11-399L7.3 VENTXP7
KCNK10 SLC44A3-AS1 RP5-1025A1.2 RP11-775E10.1 RP11-393N21.1 TSPY11P OR5B2 NANOS2 LCE1F RP11-747H12.1 MTCO2P32 WASF1P1 RP11-597A11.3 ATP5F1AP4 OR2M5 CEACAM20 OR8D4 CICP24 RP11-386M24.5 RP11-598O8.1 MRPS16P2 AP000889.1 GPR139 RPL6P5 RP11-548K12.5
RP11-203M5.6 CACNG3 PGBD4P1 KRT18P16 CDC14C CD177P1 AC017028.1 ZNF847P CEACAMP5 MTCO1P30 RPS29P26 CTC-422A18.1 DUX4L52 Z95704.3 OR1P1 LCNL1 SRMP1 RP11-438O11.1 KRT16P1 RP1-202I21.3 SIGLEC28P SBK3 C20orf173 PRR23D1 NXPE2P1
TSPY8 IGKV2-23 CTD-2557P19.4 CICP17 FAM90A24 LL22NC03-84E4.13 OR10C1 RP11-146P2.1 RP11-665E10.1 PTBP1P AC136616.3 IGHVIV-44-1 DUX4L16 OR5T2 GRPEL2P3 CLUHP5 TUBA5P GPR152 CH507-254M2.6 SLC29A4P2 RP11-419N10.5 NDUFA3P6 RP3-369A17.2 LL22NC03-23C6.15 HNRNPA3P5
CTRB1 RP3-406A7.1 CH507-9B2.2 VN1R32P GLDCP1 RBMY1A1 OR2L9P PHB1P20 SALL1P1 RP11-12A20.8 RP11-147B8.4 PRR23D2 RP11-670N15.2 ARHGAP23P1 MC3R DEFB104B YBX1P5 OR6Y1 CRIPTOP5 TKTL2 TTTY25P RP11-504E21.1 SPANXN1 HTR3C CACNG2
AC130360.7 ATP6V1G1P2 ABHD17AP8 SIX6 OR56A4 CT476828.21 CT476828.5 AC018865.5 AC026150.6 IGKV1D-37 IGHV3-76 CIB3 IMMP1LP3 CDK2AP2P2 ANHX RP11-960H2.1 USP17L10 GABRB2 RP11-432M8.21 CTB-60E11.11 NBEAP1 KRT125P RP11-1315F8.2 CDY2B RP11-1236K1.8
ITIH1 MTCYBP24 LINGO4 OR52Y1P REG4 RP11-420K14.2 OR2AE1 REG3G RP11-478C6.1 AC006335.6 CTC-260E6.7 CNBD1 RP11-812E19.12 NPAP1P7 SHC2 RP11-432M8.4 ARF1P1 IGKV2D-14 LCE3E CTD-2267D19.7 MUC2 RP1-298M8.1 RP11-1100L3.4 RP11-274J2.1 RP11-91K8.4
RP11-92C4.4 RP11-45H22.1 IL25 OR5AP2 TRBV15 AC018712.2 RP11-567B20.2 RP11-293F5.8 RP11-986E7.2 DMP1 HTR6 CA5AP1 TUBB7P OR5AN2P RP11-134E15.1 NXPH3 RNASEH1P1 RP11-368M16.6 OR7E96P CDY7P AC117947.1 ATG3P1 CCDC87 OR7E93P CKS1BP5
